Gene list: CHRONIC BRONCHITIS AND CHRONIC OBSTRUCTIVE PULMONARY DISEASE
Species: Homo sapiens
Database: Enrichr library GWAS Catalog 2025
Set type: genes mapped to variants associated with a trait
Resource: https://www.ebi.ac.uk/gwas

Genes (11):
- CFAP221 (cilia and flagella associated protein 221)
- CYS1 (cystin 1)
- CHRNA3 (cholinergic receptor nicotinic alpha 3 subunit)
- AP2A2 (adaptor related protein complex 2 subunit alpha 2)
- CSMD1 (CUB and Sushi multiple domains 1)
- HYKK (hydroxylysine kinase)
- CHID1 (chitinase domain containing 1)
- CRACR2B (calcium release activated channel regulator 2B)
- IREB2 (iron responsive element binding protein 2)
- MCTP2 (multiple C2 and transmembrane domain containing 2)
- FAM13A (family with sequence similarity 13 member A)
